microRNA set: MTAP
Species: Homo sapiens
Database: miEAA, NPInter mature

microRNAs (42):
hsa-miR-181b-3p, hsa-miR-103a-2-5p, hsa-miR-96-5p, hsa-miR-22-3p, hsa-miR-34c-5p, hsa-miR-4262, hsa-miR-518c-3p, hsa-miR-518a-3p, hsa-miR-154-3p, hsa-miR-9-5p, hsa-miR-3163, hsa-miR-4458, hsa-miR-1538, hsa-miR-320d, hsa-miR-4500, hsa-miR-296-3p, hsa-miR-31-5p, hsa-miR-518f-3p, hsa-miR-320c, hsa-miR-518d-3p, hsa-miR-1226-3p, hsa-miR-488-3p, hsa-miR-548b-3p, hsa-miR-4274, hsa-miR-374b-3p,
hsa-miR-223-3p, hsa-miR-612, hsa-miR-600, hsa-miR-4429, hsa-miR-122-3p, hsa-miR-1285-3p, hsa-miR-1289, hsa-miR-1271-3p, hsa-miR-4253, hsa-miR-449b-3p, hsa-miR-182-3p, hsa-miR-431-5p, hsa-miR-34a-3p, hsa-miR-320b, hsa-miR-3136-5p, hsa-miR-449a, hsa-miR-337-3p
